LINC01350
Homo sapiens, Enrichr library lncHUB lncRNA Co-Expression

Set type: genes whose expression correlates most with the named gene across public RNA-seq samples
Resource: https://amp.pharm.mssm.edu/lnchub/

Genes (100):
- SPATA16 (spermatogenesis associated 16)
- CYLC1 (cylicin 1)
- SPPL2C (signal peptide peptidase like 2C)
- FSCB (fibrous sheath CABYR binding protein)
- SPATA3 (spermatogenesis associated 3)
- RNF151 (ring finger protein 151)
- C10orf120 (chromosome 10 open reading frame 120)
- C10orf53 (chromosome 10 open reading frame 53)
- TMCO2 (transmembrane and coiled-coil domains 2)
- CAPZA3 (capping actin protein of muscle Z-line subunit alpha 3)
- CMTM2 (CKLF like MARVEL transmembrane domain containing 2)
- FAM236A (family with sequence similarity 236 member A)
- CCDC42 (coiled-coil domain containing 42)
- SCP2D1 (SCP2 sterol binding domain containing 1)
- PRKACG (protein kinase cAMP-activated catalytic subunit gamma)
- CATSPERZ (catsper channel auxiliary subunit zeta)
- C16orf78 (chromosome 16 open reading frame 78)
- ANKRD7 (ankyrin repeat domain 7)
- SMC5 (structural maintenance of chromosomes 5)
- NFYB (nuclear transcription factor Y subunit beta)
- C20orf173 (chromosome 20 open reading frame 173)
- ZPBP (zona pellucida binding protein)
- PHF7 (PHD finger protein 7)
- TKTL2 (transketolase like 2)
- SHCBP1L (SHC binding and spindle associated 1 like)
- PRR30 (proline rich 30)
- POM121L12 (POM121 transmembrane nucleoporin like 12)
- ACSBG2 (acyl-CoA synthetase bubblegum family member 2)
- CETN1 (centrin 1)
- CYLC2 (cylicin 2)
- SPEM1 (spermatid maturation 1)
- ODF1 (outer dense fiber of sperm tails 1)
- ACTRT2 (actin related protein T2)
- PABIR1 (PP2A Aalpha (PPP2R1A) and B55A (PPP2R2A) interacting phosphatase regulator 1)
- TSACC (TSSK6 activating cochaperone)
- FAM24A (family with sequence similarity 24 member A)
- CCT8L2 (chaperonin containing TCP1 subunit 8 like 2)
- IRGC (immunity related GTPase cinema)
- PPP3R2 (protein phosphatase 3 regulatory subunit B, beta)
- SPATA31F1 (SPATA31 subfamily F member 1)
- POLR3B (RNA polymerase III subunit B)
- SPEM2 (SPEM family member 2)
- SAXO1 (stabilizer of axonemal microtubules 1)
- PAPOLB (poly(A) polymerase beta)
- SLC41A2 (solute carrier family 41 member 2)
- ACTL7B (actin like 7B)
- TEX53 (testis expressed 53)
- PRM3 (protamine 3)
- SPATA19 (spermatogenesis associated 19)
- BOD1L2 (biorientation of chromosomes in cell division 1 like 2)
- C10orf62 (chromosome 10 open reading frame 62)
- P3R3URF (PIK3R3 upstream open reading frame)
- PLAGL1 (PLAG1 like zinc finger 1)
- SMCP (sperm mitochondria associated cysteine rich protein)
- HMGB4 (high mobility group box 4)
- PRM2 (protamine 2)
- SPACA7 (sperm acrosome associated 7)
- PGK2 (phosphoglycerate kinase 2)
- EPPIN-WFDC6 (EPPIN-WFDC6 readthrough)
- PTAR1 (protein prenyltransferase alpha subunit repeat containing 1)
- ACTL9 (actin like 9)
- KIF2B (kinesin family member 2B)
- EPPIN (epididymal peptidase inhibitor)
- ADAM30 (ADAM metallopeptidase domain 30)
- SUN5 (Sad1 and UNC84 domain containing 5)
- DNAJB8 (DnaJ heat shock protein family (Hsp40) member B8)
- PDHA2 (pyruvate dehydrogenase E1 subunit alpha 2)
- TEX44 (testis expressed 44)
- ZNRF4 (zinc and ring finger 4)
- TMCO5A (transmembrane and coiled-coil domains 5A)
- GK2 (glycerol kinase 2)
- GARIN3 (golgi associated RAB2 interactor family member 3)
- TEX51 (testis expressed 51)
- AKAP4 (A-kinase anchoring protein 4)
- FAM47B (family with sequence similarity 47 member B)
- H1-7 (H1.7 linker histone)
- CCDC70 (coiled-coil domain containing 70)
- NOPCHAP1 (NOP protein chaperone 1)
- IQCF3 (IQ motif containing F3)
- ACTL7A (actin like 7A)
- PRM1 (protamine 1)
- SSMEM1 (serine rich single-pass membrane protein 1)
- TPD52L3 (TPD52 like 3)
- UBQLN3 (ubiquilin 3)
- EID3 (EP300 interacting inhibitor of differentiation 3)
- OOSP2 (oocyte secreted protein 2)
- SEPTIN12 (septin 12)
- GTSF1L (gametocyte specific factor 1 like)
- IQCF2 (IQ motif containing F2)
- C16orf82 (chromosome 16 open reading frame 82)
- CCDC59 (coiled-coil domain containing 59)
- BPIFA3 (BPI fold containing family A member 3)
- CCDC54 (coiled-coil domain containing 54)
- ADAD1 (adenosine deaminase domain containing 1)
- LELP1 (late cornified envelope like proline rich 1)
- CIMIP4 (ciliary microtubule inner protein 4)
- C1orf185 (chromosome 1 open reading frame 185)
- TEX38 (testis expressed 38)
- TNP2 (transition protein 2)
- TSSK1B (testis specific serine kinase 1B)
